SLC6A4
Homo sapiens, Harmonizome dataset Pathway Commons Protein-Protein Interactions

solute carrier family 6 (neurotransmitter transporter), member 4. This gene encodes an integral membrane protein that transports the neurotransmitter serotonin from synaptic spaces into presynaptic neurons. The encoded protein terminates the action of serotonin and recycles it in a sodium-dependent manner. This protein is a target of psychomotor stimulants, such as amphetamines and cocaine, and is a member of the sodium:neurotransmitter symporter family. A repeat length polymorphism in the promoter of this gene has been shown to affect the rate of serotonin uptake and may play a role in sudden infant death syndrome, aggressive behavior in Alzheimer disease patients, and depression-susceptibility in people experiencing emotional trauma. [provided by RefSeq, Jul 2008] (NCBI Entrez Gene Database, 6532)

Link: http://www.ncbi.nlm.nih.gov/gene/6532
Set type: interacting protein
Association: protein-protein associations from low-throughput or high-throughput protein-protein interaction data
Measurement: association by data aggregation

Genes (15):
- CALR (calreticulin)
- SNCG (synuclein gamma)
- YBX1 (Y-box binding protein 1)
- SNCA (synuclein alpha)
- STX1A (syntaxin 1A)
- MAPK14 (mitogen-activated protein kinase 14)
- CANX (calnexin)
- GPM6B (glycoprotein M6B)
- MAPK1 (mitogen-activated protein kinase 1)
- CAMK2A (calcium/calmodulin dependent protein kinase II alpha)
- MAPK3 (mitogen-activated protein kinase 3)
- PRKCA (protein kinase C alpha)
- PRKG1 (protein kinase cGMP-dependent 1)
- MAPK9 (mitogen-activated protein kinase 9)
- PICK1 (protein interacting with PRKCA 1)
